Organism: Homo sapiens
Source: Harmonizome dataset DisGeNET Gene-Phenotype Associations
Set type: phenotype
Association: gene-phenotype associations curated from genetic association studies
Measurement: genetic association by data aggregation from genome-wide association and other genetic association studies

Genes (69):
- ACE (angiotensin I converting enzyme)
- ACRBP (acrosin binding protein)
- AHR (aryl hydrocarbon receptor)
- ALDH2 (aldehyde dehydrogenase 2 family member)
- AR (androgen receptor)
- AURKC (aurora kinase C)
- BAX (BCL2 associated X, apoptosis regulator)
- BCL2 (BCL2 apoptosis regulator)
- CBL (Cbl proto-oncogene)
- CDC14A (cell division cycle 14A)
- CFTR (CF transmembrane conductance regulator)
- CST8 (cystatin 8)
- CXCL8 (C-X-C motif chemokine ligand 8)
- CYP17A1 (cytochrome P450 family 17 subfamily A member 1)
- CYP1A1 (cytochrome P450 family 1 subfamily A member 1)
- DAZL (deleted in azoospermia like)
- DEFB126 (defensin beta 126)
- DMPK (DM1 protein kinase)
- DNAAF4 (dynein axonemal assembly factor 4)
- DROSHA (drosha ribonuclease III)
- ELOVL2 (ELOVL fatty acid elongase 2)
- ENO1 (enolase 1)
- ENO4 (enolase 4)
- ESR1 (estrogen receptor 1)
- FKBP6 (FKBP prolyl isomerase family member 6 (inactive))
- FSHB (follicle stimulating hormone subunit beta)
- GNAT3 (G protein subunit alpha transducin 3)
- GNRH1 (gonadotropin releasing hormone 1)
- GPX4 (glutathione peroxidase 4)
- HOXD11 (homeobox D11)
- IFNG (interferon gamma)
- IL10 (interleukin 10)
- IL11 (interleukin 11)
- IL6 (interleukin 6)
- KMT2D (lysine methyltransferase 2D)
- LDHC (lactate dehydrogenase C)
- LHB (luteinizing hormone subunit beta)
- LHCGR (luteinizing hormone/choriogonadotropin receptor)
- MDM2 (MDM2 proto-oncogene)
- MTHFR (methylenetetrahydrofolate reductase)
- MTR (5-methyltetrahydrofolate-homocysteine methyltransferase)
- MTRR (5-methyltetrahydrofolate-homocysteine methyltransferase reductase)
- NANOS2 (nanos C2HC-type zinc finger 2)
- NOS3 (nitric oxide synthase 3)
- NR1H4 (nuclear receptor subfamily 1 group H member 4)
- NR5A1 (nuclear receptor subfamily 5 group A member 1)
- NSUN7 (NOP2/Sun RNA methyltransferase family member 7)
- OGG1 (8-oxoguanine DNA glycosylase)
- POLG (DNA polymerase gamma, catalytic subunit)
- PON1 (paraoxonase 1)
- PPT1 (palmitoyl-protein thioesterase 1)
- PSME3 (proteasome activator subunit 3)
- RAD23B (RAD23 nucleotide excision repair protein B)
- RARRES2 (retinoic acid receptor responder 2)
- RPGR (retinitis pigmentosa GTPase regulator)
- SELENOP (selenoprotein P)
- SLC26A3 (solute carrier family 26 member 3)
- SLC9A3 (solute carrier family 9 member A3)
- SOD2 (superoxide dismutase 2)
- SPAM1 (sperm adhesion molecule 1)
- STX2 (syntaxin 2)
- TAS1R3 (taste 1 receptor member 3)
- TDRD7 (tudor domain containing 7)
- TMEM95 (transmembrane protein 95)
- TNF (tumor necrosis factor)
- TP53 (tumor protein p53)
- TPPP2 (tubulin polymerization promoting protein family member 2)
- TSC22D3 (TSC22 domain family member 3)
- USP26 (ubiquitin specific peptidase 26)

Gene set: Subfertility, Male
Link: https://www.disgenet.org/browser/0/1/0/C0848676
